Organism: Gallus gallus
Source: Gene Ontology annotations
Aspect: biological process
Further genes annotated only to more specific terms: 695
Evidence codes: IEA electronic annotation

Genes annotated directly (3):
- APPL2 (adaptor protein, phosphotyrosine interacting with PH domain and leucine zipper 2): involved in, IEA
- ATP6V1A (ATPase H+ transporting V1 subunit A): involved in, IEA
- LOC776719 (V-type proton ATPase catalytic subunit A-like): involved in, IEA

GO term: homeostatic process
Any biological process involved in the maintenance of an internal steady state. Homeostasis allows cells and organisms to maintain stable internal conditions despite varying external conditions.
Identifier: GO:0042592
Synonyms: homeostasis
Parent terms: is a biological_process
Child terms with annotated genes: cellular homeostasis (386); multicellular organismal-level homeostasis (196); chemical homeostasis (476)
